Organism: Mus musculus
Source: Rat Genome Database disease ontology annotations
Evidence codes: IAGP association of genotype and phenotype; IMP mutant phenotype; ISO sequence orthology

Genes annotated directly (8):
- Egr1 (early growth response 1): IMP PMID:7585551
- Nf1 (neurofibromin 1): ISO from CTD PMID:20601955
- Cdc42 (cell division cycle 42): ISO PMID:17971488
- Tert (telomerase reverse transcriptase): treatment, IMP PMID:19903903
- Serpine1 (serine (or cysteine) peptidase inhibitor, clade E, member 1): severity, IMP PMID:11059781
- Ercc6 (excision repair cross-complementing rodent repair deficiency, complementation group 6): susceptibility, IMP PMID:11238917
- Ddr2 (discoidin domain receptor family, member 2): ameliorates, IAGP PMID:24293323
- Tnfrsf1a (tumor necrosis factor receptor superfamily, member 1a): ISO PMID:10753499

Further genes annotated to more specific terms (8):
Vegfa Kdr Nras Mxi1 Pik3ca Col1a1 Pdgfb Sufu

Disease: fibrosarcoma
A connective tissue cancer that has material basis in fibrous connective tissue and characterized by the presence of immature proliferating fibroblasts or undifferentiated anaplastic spindle cells in a storiform pattern.
Identifier: DOID:3355
Synonyms: fibrocytic tumor; fibrosarcoma of soft tissue; fibrosarcomas
Parent terms: is a sarcoma; is a connective tissue cancer; is a Fibrous Tissue Neoplasms
Child terms with annotated genes: dermatofibrosarcoma protuberans (2); neurofibrosarcoma (4); childhood fibrosarcoma (2)
